Disease: cold-induced sweating syndrome 1
Species: Xenopus tropicalis
Database: Alliance of Genome Resources disease annotations
Description: A cold-induced sweating syndrome that has material basis in homozygous or compound heterozygous mutation in the CRLF1 gene on chromosome 19p13 and is characterized in the neonatal period by orofacial weakness with impaired sucking and swallowing resulting in poor feeding necessitating medical intervention.
Identifier: DOID:0080329
Synonyms: CISS1; Crisponi/cold-induced sweating syndrome 1
Parent terms: is a cold-induced sweating syndrome
Evidence codes: IEA electronic annotation

Associated genes (1):
- crlf1 (cytokine receptor-like factor 1): implicated via orthology, IEA based on CRLF1 (Hsa)
